# Wnt5a

Organism: Mus musculus
Source: miEAA, miRTarBase mature

microRNAs (4):
- mmu-miR-1192
- mmu-miR-146a-5p
- mmu-miR-26a-5p
- mmu-miR-495-3p
